Curated Gene Ontology annotations of one organism
Evidence codes: IDA direct assay

defense response to Gram-negative bacterium (biological process, GO:0050829)
- B3EWC5 (Antimicrobial protein BL-A60): involved in, IDA PMID:22244810

defense response to Gram-positive bacterium (biological process, GO:0050830)
- B3EWC5: involved in, IDA PMID:22244810

defense response to fungus (biological process, GO:0050832)
- B3EWC5: involved in, IDA PMID:22244810

Organism: Brevibacillus laterosporus
